Gene list: SU-DHL-8
Species: Homo sapiens
Database: Harmonizome dataset Klijn et al., Nat. Biotechnol., 2015 Cell Line Gene Expression Profiles
Description: cell line derived from haematopoietic_and_lymphoid_tissue (Cancer Cell Line Encyclopedia)
Set type: cell line
Association: gene-cell line associations by differential expression of gene across cell lines
Measurement: gene expression by RNA-seq

High expression (1640):
MAP1LC3B2, TAPT1, LOC728743, NSUN5, H3-5, ZNF22-AS1, MTRFR, CCDC28A, FHIT, FAM229B, H2BC17, CDC40, CFAP20, EIF4A3, NRF1, TRMT6, LOC100507462, WASH7P, MAGOHB, TOP1P1, MRPL2, MAD1L1, PPP2R5D, PPP1R35, H2BC13,
EXOSC9, KATNA1, EIF3CL, ZCCHC3, SMARCA5, RFC2, EXOSC1, IK, PCNA, FBXO5, SPC25, DDX54, CSNK2A3, MIR943, GUSBP4, NUS1, SAXO4, SUGP1, CIRSR, YAF2, RRN3P3, TNKS2-DT, ASF1B, ACRV1, OGFOD2,
C20orf96, RPS12, CHCHD3, ATG3, MRPS18C, VDR, CFAP73, LOC256880, CSNK2A1, NCOA5, MTRF1L, SKP1P2, PCNA-AS1, EZH2, HACL1, CEP57L1, N4BP2L1, TBP, ATG4B, PMS2P5, H2AC20, LOC100093631, ASF1A, RPRD1B, RBM38,
RAD51, RALY, CCDC148, DLST, CATSPER3, TCHP, UBXN1, CDKL3, UBE2B, CCZ1B, SMG1P1, POLR3C, CCND3, PKD2L2, DCTN1-AS1, CATSPERH, MTHFD1L, PSPC1, H4C16, LOC100291105, RHEBL1, UBR2, THAP2, SNORD118, RSPH9,
ATF5, DEPP1, NUP58, RFC3, TRA2A, RMND5A, AAR2, SNRNP48, NDUFAF4, MAP1LC3B, INO80E, RITA1, ATG101, LOC143188, DDX39A, VRK1, MIR1227, SMARCA5-AS1, MBLAC1, SNORD84, PHYH, LOC100130172, PPP2CA, SARNP, SYS1,
SLBP, RAG2, H3-3A, ZNHIT3, PROX2, TMEM242, CENPW, MEIG1, SPRTN, MRPS18A, RTN4IP1, AMD1, PXMP2, ADAM32, ANP32CP, UBE2I, H2AC12, PIH1D1, VRK3, LOC100506844, BUD31, MIR630, AKIRIN2, LRRC40, CAMKMT,
KHDC1, TP53TG5, MAGOH, NATD1, EPCIP-AS1, ANKRD13C-DT, HNRNPA1L2, LIN52, H4C3, CFAP43, GON7, STX5, RBL1, CD81, TZMP1, TPT1, MTMR6, FLJ13224, SAP30, NACA, ECT2L, EIF4H, H2AZ1, ARPC5L, RRP7A,
MPC1, TIGD4, RAD9B, RASSF1, GMEB2, THOC3, IL4I1, KIN, RB1, C15orf61, CCDC112, PDE6D, POLE3, PDRG1, NXF1, PEX39, PPIL6, CNOT8, ANAPC10, WTAP, MCM7, UBE2MP1, CRNKL1, OAZ1, TAPT1-AS1,
WBP11P1, CENPQ, KTI12, SAP18, LOC100505932, SMPD2, ARID3C, C4orf46, ELAVL1, RPA3, INPP5K, EEFSEC, NUFIP1, USP49, POMP, RNF5P1, STX7, CASC2, LRR1, LOC100508329, NACA2, THOP1, PGM5P2, WRAP53, PPP5D1P,
NEIL1, MIR4751, UBOX5-AS1, ANP32AP1, H2AC17, WBP4, MIP, TRIM23, RAG1, LOC100507557, DCAF13P3, CABLES2, MED20, PYM1, TXNDC12, MIR3661, CLEC4A, POP7, LOC100128361, AOX2P, GLRX2, LOC100507412, H2AC6, RNU7-1, SNORA31,
BRAP, CIMIP7, RPL21, ISY1, SHMT2, LOC646999, FOXP1, RPF2, MIR4700, SDCBP2-AS1, TFDP2, RIMS3, TOP2B, MGME1, SIRT6, PANK2, CENPM, C9orf43, C1D, H2BC18, SGTA, OARD1, YWHAH-AS1, CDK19, CMA1,
IFT52, LOC401127, RBM8A, MIR4258, BCAS4, MIR3655, MCM10, LOC100132352, TMEM183BP, FAM24B-CUZD1, MIR1292, CHIC2, TNK2-AS1, GLO1, SHLD1, ARID1B, DBIL5P, KIF22, TP53, FAM120B, ZC3HAV1, BANP, SSR4P1, ITGB3BP, SPACA9,
PIPSL, MRPL9, SLX9, CCT6A3P, CKS2, IRF2, ZBTB24, KCNMB3, SDE2, VTA1, PPP1R2B, MRPS10, HECA, HMGB2, DUSP28, NFYA, RUMY4, SPATA1, COX14, ADCY10P1, SNX5, STK4-DT, BICRAL, LOC100507306, LOC100506302,
FCHO1, TOP1, UBAC2-AS1, TAS2R20, ING3, POT1, NRL, PAIP2, ESCO2, ARFRP1, GOPC, GLIDR, SARS1, AGBL3, PIN4, MND1, CCNT2-AS1, MAP3K7, NUP62, PRPF18, PPP2R3C, NABP2, NDUFA7, TMX4, LOC285074,
ASPRV1, ISY1-RAB43, C12orf60, HNRNPA3P1, MRPL18, ACYP2, MED6, MTO1, PALS2, GIN1, FMC1, CDC25B, LOC100507250, H2BC6, AURKB, RBM18, NCAPG, TP53RK, ATP23, PTPN1, KIF9-AS1, HNRNPCL1, RNGTT, CKS1B, DCUN1D2,
NELFA, CFL1P1, MED30, PDSS2, MAN1A1, ZNF212, H2BC12, LOC649330, PSMA2, MIR616, RMI2, UMAD1, IFT57, NGDN, DNAI4, ZNF407-AS1, MRPL32, CISD2, ACOT8, MRPS31, STARD7-AS1, NDUFA5, LOC729603, RPL11, TAS2R19,
DNAJC17, OPRL1, MYBL2, UCP3, ORC5, PIN1, LOC642441, LOC283588, RPL23P8, ELP4, SEPSECS-DT, MITD1, AFG1L, TMEM225B, RGS19, RUMY1, L3MBTL3, DNTTIP1, LOC81691, LOC100507670, PLRG1, TRAF3IP2-AS1, PSMC3IP, DHRS4L1, CCDC121,
GINS3, LRRIQ3, THYN1, ADRM1, GID8, CDC45, TEKT4P2, FAM86FP, MIR4657, REM2, FIP1L1, LOC401010, MIR4641, ATG5, SF1, RLIG1, NSFL1C, APOBEC2, RP9, SNHG32, SF3A3, MTHFD2L, LOC100506235, TXNL4B, RBX1,
TRA2B, CCDC162P, C11orf65, TEX30, MEGF11, MIR1226, RUMY2, LOC100506473, HNRNPA1P10, CDADC1, IDI2, CCZ1, PPP1R7, GPHRA, TBPL1, MIR4723, FRS3, GTF2IRD2P1, NDC80, SNORA84, TMEM81, CDKN2D, FP6628, KDM1B, ZNF22,
OIP5-AS1, SNRPC, PPHLN1, PMS2P2, RPS17, DTNBP1, BACH2, TAF8, SRSF10, ZNF143, JMJD6, ZNF425, MIR4426, GNMT, ZBTB2, ATP1A3, FAM76B, KLC4, ENKD1, GPR19, HSF2, CWC27, MCRS1, SF3B5, MCM6,
MRPL14, GRK4, HLA-E, OGFOD1, UBE2D2, EPM2A, TOMM20L, LOC100133091, BYSL, MCUB, C9orf85, SAC3D1, POLR2J3, CCT6A2P, CLEC2D, RPL7L1, RPUSD3, NOL12, SCAND1, DOHH, PEX3, PSMB8-AS1, DDX19B, GTF2B, SPCS2P4,
GNRHR2, ZHX2, ATP5IF1, APLF, RBM26-AS1, CRSP8P, LOH12CR2, TRAIP, OAZ3, H4C5, MDH1B, WDR25, LOC730257, TTC7A, WASF1, SEC63, PRH1, CIDECP1, MPLKIP, TSPYL4, CACYBP, TTC16, TTC21A, TSGA10, MIR573,
GLCCI1, MIR600, PSPN, CNOT10, SLX1A, HLA-G, KLRG1, MTRNR2L1, ZMYND12, BCL2L11, GNAZ, RFX3, NARF, PITHD1, NDUFAF5, UCHL5, MZT2A, FEN1, TIFA, ATF4, PMS2P9, LINC02878, DEPDC4, ZNF596, RPL19P12,
IQCH-AS1, IRF1, SERPINE3, SLC9B1, RAE1, RPLP2, RRM2, FAM53C, ZMAT5, LIMD2, ILF3-DT, ZCCHC7, PSMA7, CEP43, RRP7BP, NSMCE1, MIR3651, RAB8A, PI4K2B, CCNC, TPI1P2, AKAP3, ATF1, YARS1, GPT2,
CYB5R4, KLHL10, SSBP2, YTHDC1, ESPL1, LSM6, TAF12, BUB1, ANP32E, RACGAP1, CEP57, LINC01816, TLE5, GMCL1, ZNF273, CUL3, RRP8, PDS5B, CHCHD7, NOSIP, DLEU1, LINC00938, LOC441242, PRPF6, LRRC46,
ACYP1, TBCC, KLLN, FLJ37201, PSTK, PQBP1, CDC5L, TMEM232, FRG1, UTP11, RAD51B, SNRPD3, LOC100506476, FUZ, LOC100506083, TCF3, POLR3K, ACSS1, PKMYT1, CD72, ARL8B, LRCH4, STK4, MIR4271, PHF10,
DDIT3, ARIH2OS, TUBE1, LOC645513, SCARNA2, AK9, FLVCR1-DT, HMGA1P8, RNASEH2A, SMIM26, NUP54, USP38, NPIPA5, SLU7, FBXW4P1, MRFAP1L1, SNORD95, STX18-AS1, TMEM222, PTCD1, IKZF2, FAM107B, BOLA2B, MED4, ILKAP,
LOC646719, FERRY3, GUCA1B, PNPLA8, YWHAB, LOC440600, PRKRIP1, NUDT4B, DNAJC9-AS1, CCDC77, LOC100506804, FBXO15, PHF5A, ROMO1, SERHL, SCOC-AS1, ERVK3-1, SELENOF, CEP120, SNRPB, SCARNA17, ASIP, THSD1P1, PKD1L3, PARP11,
CBLL1, EMC6, CDCP2, TBX19, C1orf35, PRKAB1, ZCCHC10, RAD51AP1, LOC100507554, WDR38, QRSL1, TBC1D10C, CDCA5, DTX2P1-UPK3BP1-PMS2P11, MEA1, NUP88, TSSK2, E2F1, C8orf44, GTF2F2, BARD1, DLEU2L, TTLL9, PSMC2, LAPTM5,
SNX3, DAZAP1, NUBP2, RPL23AP7, CARINH, RAB41, H2BC7, GKAP1, SPACDR, REPS1, NOP56, PTPRE, RANGRF, SEPTIN7P2, DCK, WIPI2, MPC2, PVRIG, RPL18A, ING1, GABPB1, NXT1, GNL1, PRR4, CDKN1B,
PCMT1, RPS11, MYB, PPP2R5C, NAA38, H2AC7, MZT1, LOC100506354, CDK5RAP1, ABLIM2, NACA4P, MRM2, TFB1M, ETV3L, LOC100130856, PCBP1-AS1, RNF5, ZCWPW1, C6orf120, FAM216A, MIR1244-2, DPCD, TMEM107, NT5DC1, H2BC11,
LOC100506136, PIBF1, LCORL, EIF1, WARS1, GTPBP1, PNLDC1, PDCD4-AS1, SPRING1, H1-4, KANSL1-AS1, ELOB, DRC10, LYRM2, ZNF184, HMGB1, RBM42, EIF2B1, SMG1P5, DUSP12, CDK8, EFCAB11, STKLD1, STIM2, DPH3,
NDUFB11, IRAK1BP1, LOC643387, GTF2IRD1P1, ZNF561-AS1, DCTN2, B3GAT2, C10orf143, PPM1D, IDH3B, MRGBP, KMT5A, RNASEH2B, ITPA, STRBP, BCAS2, HBS1L, METTL17, PRIM1, APOM, SLX1A-SULT1A3, FBXO33, ARID5A, NDUFB6, NAPA-AS1,
TBX21, THAP9, OTUD5, MMS22L, ELP3, GGNBP2, SNHG33, RPGRIP1, RAP1B, GABARAPL2, FOXO1, MAP2K3, RPS21, TOMM6, FBXL14, CYCS, LOC400099, SLC6A16, CLUL1, EXOSC5, LOC728323, NODAL, RPAP3, PA2G4P4, UPF3A,
ZNF282, UBB, BGLAP, VPS50, SCLT1, PLEKHA2, SFT2D1, NDUFB3, GTSE1-DT, SLIRP-OT1, PET100, RND1, SIVA1, ASPHD2, FLJ21408, FLACC1, CAMK2D, H2BC15, RRP36, RBM45, DCTN3, LOC389765, SNHG5, MAK, MAD2L1BP,
FCRLB, HAUS1, PSMG4, PP2D1, DYNLT2, SNHG9, ITGAE, CATSPERE, OSER1-DT, TRMT44, KIF4B, DRG1, VDAC1, LOC100630923, MRPL38, SMNDC1, GTF2E1, LOC100270804, MIR3656, TRIM26, YKT6, FLJ42351, STX18, MIS12, C12orf76,
SNORA71E, LOC100287497, LONP1, LINC01023, RP2, BFSP2, TAF1A-AS1, SLC25A14, TRAF6, LOC374443, LSM14A, RFXAP, CMC1, LINC01134, MRPL51, DYNLT2B, PPP3CA-DT, CHCHD2, PRPF3, GPKOW, MRPL53, WDPCP, SLC25A35, WWOX, INTS6-AS1,
MTRES1, TIMM44, SNW1, HSD17B6, TERF2IP, PPP3R1, LOC124685, GZF1, PCK2, USP39, MAPRE1, ZNHIT1, ZUP1, XAB2, TIMM23B, MEX3C, ETV2, CCDC146, H2BC20P, DSN1, METTL18, RASA4CP, ZKSCAN8P1, MCM3, MEF2D,
MIR3940, CARD8-AS1, LOC400590, MIR1279, LOC100129033, SNORA33, DCPH1, STAG3L3, RAB3GAP1, HNRNPUL2, HDAC2, TRAPPC2B, KLHL7, PAXIP1-DT, LOC100130157, PARGP1, GINM1, NOL7, FAM13B, FLT3LG, TMEM79, GEMIN2, MZT2B, KCTD5, TFEB,
SENP1, CD74, PAOX, EAF1, LOC100507217, PITPNA, MIR3653, N4BP3, LOC653739, RUVBL2, SMAD1, LOC100293704, POLR2J, DDX49, TERF2, SNHG15, PCID2, BAG1, PMPCB, SNORD18B, SAXO6, KLHDC1, EXOSC8, TRIB3, CATSPERD,
PCMTD2, SLX4IP, CHADL, TBR1, THAP11, NUP42, ATP6V1G2, MTFR2, FLJ44635, AVIL, TTC9C, LOC728752, EIF2S2, SRF, PPIA, HAUS2, ACMSD, SMG1P7, LAMTOR2, ATP6AP1L, SYF2, RNA28S5, SESN2, ASH1L-AS1, OVOL3,
ZNF740, LOC283788, H2AZ2, POC1A, ALMS1P1, GCNT7, CDKN2AIP, ZNF433, DENND10P1, SRSF3, GLRX5, UBE2G1, NFYB, TRAPPC6B, H3C4, TPK1, TSEN15, SNORD125, RNF146, PIK3CA, FAM133B, SMAP1, FNDC8, WDR83, SCNM1,
ATXN7L1, AURKA, TAS2R14, CARS1, RIBC1, LAMTOR3, IDH1-AS1, MYBPC3, SLC22A1, KIAA0825, HADH, RWDD4, PAXIP1-AS2, SNORD100, NUSAP1, SNORD4A, SLC7A6OS, TNFAIP8L2-SCNM1, LOC285819, DNAJC8, MIR4741, CHAMP1, RGS2, FCF1, HAUS8,
CEP128, CRADD, H2BC8, PCGF6, DNAJB13, SMIM45, ADIPOR2, PITPNA-AS1, MCAT, CPSF4, IFT56, LYRM7, TMEM161B-DT, EIF5AL1, SH2D3C, MRPL48, H3P6, MTMR14, LOC100506551, TTC5, ATP5F1EP2, SGF29, TSLIG2, GPN3, CDK13,
LOC283038, TSFM, LSMEM1, PIN4P1, LMNB1, SYNE3, CTNNBL1, INTS6, LOC100131655, LOC100128164, IQUB, KLHL8, C6orf52, LOC93622, RPP30, SMG1P2, NAF1, GCSAM, LINC01560, ASAH2B, CFAP210, NELFE, MIR600HG, HLA-B, LRRC57,
SINHCAF, KIF2C, LOC100506321, SUMO1P3, TPP2, EDC4, SUPT4H1, LOC344967, NOP58, BBS9, DHRS4L2, FABP6, UPF1, SKA3, NOTCH4, BORCS5, ZNG1A, HIGD1B, NAPA, KDM4A-AS1, SNORA7A, CCDC192, WWP2, ETS1, IMMP1L,
GNRH2, MRPL44, ROCK1P1, ENTPD3-AS1, C3orf62, RNF41, GABPB1-IT1, NDUFAF3, YJU2, MIR4746, ASB3, LOC654841, PLAC8L1, GPALPP1, FOXP4, NSUN6, H3C2, KPNA3, LOC399815, TSPOAP1-AS1, FLJ37035, POLR1HASP, POMZP3, MTND2P28, NAA20,
MAD2L2, PDCD7, ANP32A, FIRRM, ITFG2, WDTC1, LOC100507395, GPR75-ASB3, POLR2J2, LINC01521, BSX, ARRDC2, LINC01431, ACSBG2, BORCS8, GNB1L, ALPK1, PIERCE2, SNORA59A, BDH2, SCARNA13, TOLLIP-DT, LOC642361, SNORD16, XRCC1,
GTF3C5, UNC119B, SMG1P3, EID2B, MYBPC2, UBL7-DT, NHLRC4, TCEA1, TRNAU1AP, RPSAP9, SPCS2, XKR9, ZSCAN16, ACTMAP, BORCS6, NDUFS7, CENPH, EZR, NOMO3, IKZF5, LINC01003, MIR3620, DPH6-DT, ATP5PO, LOC100506538,
H2AX, NEMP1, ZCCHC4, ILF2, COXFA4L2, LSM8, DLEU2, DNM2, PPP1R8, RAMAC, FAM227B, HLA-DMB, PINX1, NDUFB8, GAS5-AS1, SUV39H2, SELENOK, ZNF821, UBE2E1, PCBD2, SLC35E3, SERHL2, INAFM1, NPIPB4, LOC100289561,
ARMC2, ACP1, RNF115, LAT2, ZBED5-AS1, TIPRL, ZNRD2-DT, MLH1, CCP110, KASH5, LOC100507291, GAB1, UQCRHL, ARHGAP19, TMEM243, NEK4, CDNF, MYLK2, RPS19, H2AC15, ZSWIM3, MIR3654, MCCC1, LRRC70, HAX1,
CASP3, C1orf52, E2F2, CASP8AP2, GLA, H1-2, ELF1, CDCA8, NUDT21, LRP2BP, LOC100506713, RABL2A, ZNF286B, TAF3, SHOC2, RPS27, RASSF4, C18ORF21, LAGE3P1, ZFAND2B, ZNF586, RPS6, LOC100506248, ST20, CCNG2,
LRWD1, ELP6, IQCH, LOC100133315, RDH5, LOC100505991, AMHR2, UCP2, LIN37, ZNF26, EFCAB7, PRG4, PIH1D2, HMGN2, H2AC11, HLA-H, NADK, TBC1D31, ATP2B1-AS1, LOC100288798, KLHL24, TFAP4, LOC150776, LOC391322, KHDRBS1,
CCT6B, PSMG3-AS1, NOXRED1, POU2F1, KARS1, PPP1R2, GPATCH3, SNORA69, INTS9, CHEK1, TBC1D20, SNORD12C, C21orf91-OT1, RPL13AP5, RNF114, CFAP206, LOC729088, SIRT4, DPM1, AK8, MIR93, NUP210L, ARHGDIB, CTBP1-DT, CLHC1,
OXNAD1, MIR4442, PSMC3, LOC643770, SAMTOR, PATL2, SYNCRIP, ZNF547, KANK2, FBXO48, UBALD1, TMEM131L, ADPRM, LOC100630918, AHI1, CDC25A, SLC7A5P1, C1orf53, KCNRG, KIAA1143, UQCC1, NT5M, HLA-A, PROZ, RNU2-1,
LINC01144, TAF9, NDUFA6-DT, GPER1, PAM16, RNU2-2, CD79A, CHTOP, MCTS2, MIR3615, GDI2, HSP90AA4P, LTV1, GALR2, LOC554249, LRRC39, ZNF296, TCEA2, H3-3B, UHRF1, PSMG2, RAB28, CIDEC, NFKBIB, CCDC126,
ABRACL, TECTA, ZNF846, HNRNPH3, TSR2, DOC2A, IFI16, SUPT3H, PSMF1, HMMR, KATNAL2, MTRNR2L2, LINC00852, FOXP3, HSP90AB2P, HPF1, FUS, FCMR, COX8A, ANKRD16, OVGP1, SPDYE3, HLA-J, LOC100130746, TLE4,
RPEL1, MTRNR2L8, RSPO1, PXK, MTRF1, WDR54, LOC100505870, MIR1244-1, PRC1-AS1, LOC100507599, TTC1, LEAP2, SCARNA9, TRIM69, PRIM2, ZFAS1, AKAP8L, TSTD3P, NUDT16L1, LOC100506674, WDR83OS, LOC390937, KRABD5, HELQ, PSME1,
NDUFA2, POLR2K, DDT, RPP25L, UBE3D, YBX3P1, ERMARD, TUBB1, LOC100127974, CCNA2, TMEM38A, PRH1-PRR4, SUZ12, RAD52, CTH, PSRC1, FAM241A, UBE2T, WDR74, LOC729162, CSNK2B, LYL1, LINC00987, CEP76, ZNF763,
GLRX, CDC73, LIPT1, GINS4, RHCE, LINC00957, SLC12A5, HLA-L, ZNF775, HAT1, ZNF252P-AS1, INSIG1, GTF2A2, CCDC59, LOC100507564, CCDC13, TTC19, GEMIN8P4, C2orf81, ABCA11P, USP50, HAUS5, LOC100507634, LOC100130705, OGFRL1,
SEPTIN1, ZSCAN21, SEPTIN6, H2AC13, PIM3, GLOD4, SNORD103B, OSER1, LINC00539, DNAH6, NLRP9, NSMCE3, MIR4750, WDR19, TSPYL2, CCDC69, GMFG, LOC493754, ARHGAP11B, PPIL4, LRRC37B, SUZ12P1, ATP5MF-PTCD1, BAZ2A, CENPU,
LRTM3, PLEKHG1, AP1B1, CENPL, EIF6, TMCO1, C2CD2L, ECHDC1, MIPEPP3, LOC648987, MAX, ZNF211, PCGF5, NUP43, BNIP2, MGC16275, NCBP1, ARL17A, MORN1, TRAPPC4, EPS15L1, BTG1, ARHGEF7, GFER, MRPS26,
MRPL47, VMO1, TAP1, MIR3610, ADGRG4, TEDC1, PPP6C, MCM5, RMND1, PSME3IP1, SLC39A9, POLD2, TMED6, MIR4720, CLYBL, SNORD59B, C1orf54, DDTL, UTP4, IL10RB-DT, LOC100294341, RCBTB2, LMBRD1, RNF185, HASPIN,
UXT-AS1, C1orf50, USP27X-DT, KDM8, TOB1-AS1, LRIF1, MIR639, RAD17, BORCS8-MEF2B, JMY, LINC00235, HECW2, HSD17B10, MSH2, HSCB, DENND10, SPDYA, ASMTL-AS1, UPK3BL1, MEF2B, LOC100506286, DNAAF10, INTS11, LCA5L, CXCR5,
PTTG1, PI4KAP2, SNORD99, LIN54, RPF1, FGF7P3, LDAH, SPEF1, PKNOX1, KYAT1, CORT, ARIH2, BUD23, FAU, MRM3, DICER1-AS1, TYW1B, CREG1, CRIP1, SNN, TCEANC, AIP, SP140, MARS1, DTL,
HESX1, LOC100506679, FIBP, TRIM11, PIGU, MARCHF5, PAQR3, DGKD, TJAP1, MIR4453, PTP4A2, RPL37A, KBTBD8, ARHGAP19-SLIT1, C3orf49
